Aplasia of metacarpal bones
Homo sapiens, Human Phenotype Ontology gene annotations

Developmental defect associated with absence of one or more metacarpal bones.

Identifier: HP:0010048
Synonyms: Absent long bone of hand; Absent metacarpal; Absent metacarpals
Parent terms: is a Aplasia/Hypoplasia involving the metacarpal bones
Child terms with annotated genes: Aplasia of the 1st metacarpal (8); Aplasia of the 2nd metacarpal (1); Aplasia of the 3rd metacarpal (1); Aplasia of the 4th metacarpal (2); Aplasia of the 5th metacarpal (1)

Genes with this phenotype in their diseases (3):
- LMBR1 (limb development membrane protein 1): acheiropody (OMIM:200500, very frequent)
- RECQL4 (RecQ like helicase 4): Baller-Gerold syndrome (OMIM:218600)
- SALL4 (spalt like transcription factor 4): Duane-radial ray syndrome (OMIM:607323)

Further genes annotated to more specific terms (9):
- FIG4 (FIG4 phosphoinositide 5-phosphatase)
- TRIO (trio Rho guanine nucleotide exchange factor)
- TBX5 (T-box transcription factor 5)
- SHH (sonic hedgehog signaling molecule)
- VAC14 (VAC14 component of PIKFYVE complex)
- GLI3 (GLI family zinc finger 3)
- TBX3 (T-box transcription factor 3)
- FANCD2 (FA complementation group D2)
- XRCC2 (X-ray repair cross complementing 2)
